Organism: Homo sapiens
Source: ChEA3 tissue library, lymphatic
Content: genes co-expressed with the factor in samples of this tissue

Co-expressed genes (300):
IGHV1OR16-1, IFNA13, IGHV1OR15-9, HLA-DQA2, IFNA6, GUCA1A, IFNA1, ASMT, LYZ, TAS1R1, HLA-DRB1, RP11-811O14.1, LSS, IGLV1-51, CLEC17A, AJ239321.3, CHCHD6, NFATC1, MCOLN2, CLECL1, RP11-585F1.8, IGHD3-22, HLA-DRB3, NLRP11, PHF21B,
BTNL9, RP11-554D14.4, ALDH5A1, GRHPR, RP1-151B14.9, PRR18, HNRNPDLP4, CTA-714B7.4, LINC03040, MARK2P11, ATF5, NXPH4, AFG3L2, MBD1, PTPN2, COL9A3, MRPS18AP1, ZNF72BP, RP11-478C6.6, BLNK, AACSP1, RFPL4AP1, TBC1D1, VOPP1, RASGRF1,
TEKT5, NAPSB, CCNQP3, IGLJ1, ZSCAN1, BCL2, PLXNA1, KLHL6, GM2A, SAMD7, CHMP7, SNX10, CD83, ZNF395, PKN3, BCL2L11, SPIB, NIBAN3, SOST, CD70, ZNF589, SEMA4A, MTND1P20, CD79B, MTCO2P23,
OR7E140P, RP11-876N24.1, SH3BP5, PRR36, HLA-DRA, RP11-810K23.7, SRMS, CTD-2318O12.1, DEFB110, HLA-DMA, RP11-554D14.2, NPM1P25, OR6S1, XXBAC-BCX105D18.9, BCL2A1, MBD2, CXXC1, BP-2171C21.5, ELL3, CECR7, XIRP1, CYB561A3, CTD-2526L21.3, WDR6, ZNF603P,
ZNF804A, TAF15, RP11-551L14.7, CTC-756D1.1, PMAIP1, VHL, DTNBP1, MFAP1P1, CDCA7L, RP3-418A9.3, PARP3, BASP1, HMGN1P13, ZNF511, RP11-341D18.5, KRT8P30, BIK, COX7BP1, TNFRSF13B, RP11-707O23.5, PDCL3P4, RP11-434D2.11, IGHD2-15, TNFAIP8, AC125634.1,
CD72, CARD11, LLNLF-191C12.1, IRF4, BNIP3P3, PASK, NGLY1, POU2F2, MEX3C, TSPOAP1, RFTN1, SEC62, GOT2, ZNF876P, NBPF13P, HLA-DOB, OR52B3P, BNIP3P11, SYT17, RP11-626A5.2, PTHLH, SYK, EP400P1, CYB5R2, SPMIP7,
TNIP1, MEF2B, RECQL5, CCR10, HLA-DMB, CTSZ, PXK, ZNF397, ANP32A, RNF144B, ZC3H7A, RP11-613E4.5, RP11-640N20.1, NPIPB3, RP11-75L1.2, GRB2, RASAL1, MTCO1P30, IL24, RP11-485M7.1, RP11-746M1.2, DTX1, PTPN1, DUSP22, SGPP1,
EHD3, MYO7A, CDHR1, RUFY1, MTND6P22, SMN2, RP13-395E19.4, CXADRP3, LHX2, FCRL5, ILRUN, MTCO1P23, BLK, NCBP2, RP11-454P7.1, IL4R, MAGEF1, UPF3A, TNFSF13, TMEM243, SART1, HDAC3, ENTPD4, MTMR14, SP140,
ACADM, AC068134.10, RP11-756G12.1, XPO6P1, CTC-412M14.6, CRYBB1, SOX11, RPL12P16, SLC9A7, FTH1P2, OSBPL10, CBLN3, TRIM74, RGS13, AC011515.2, SIAH1, TSKS, FCRL3, CLEC6A, RP1-228P16.1, RGS7, SET, MTND2P15, LYN, RP11-379K17.5,
ALOX15B, HLA-DRB9, RHEX, SEC11C, RBMXL2, MRPS25, PTMAP1, HNRNPLP2, RP11-259G18.2, COL9A2, GRM4, TARDBPP2, STIM2, ARMCX6, BTK, TFRC, RCCD1, RP4-816N1.8, HLA-DOA, PBX2, HNRNPUL2, ADAMDEC1, ARHGAP25, RP11-22B23.2, NAGK,
ERP29, NFKBIE, LL22NC03-22A12.9, PNMA6A, TCF3, KBTBD8, ST6GAL1, CRYBA4, NSUN2, SLC25A19, FCRL2, POU3F1, FABP7P1, ZNF580, NCF1, CFAP144P1, NCF1C, AC097721.1, UIMC1, CTD-2331H12.5, WNT10A, DOK3, WHRN, DDX42, TBX10,
SNX29P1, MZB1, RP11-393B14.2, NFATC2IP, SLC15A4, AKR1A1, EIF5B, METTL8, LOC100421166, CCDC191, RP11-310H4.6, PTPRJ, RHOXF2, GRAMD4P2, AC007969.4, MARCKSL1, SEC61B, PABPN1, MSGN1, TASL, RP11-206P5.1, SIAH2, IL22RA1, HDHD2, AC098826.5

Transcription factor: NEUROG3 (neurogenin 3)
